Phenotype: ventricular cardiac muscle cell action potential
Species: Danio rerio
Database: ZFIN single-gene phenotypes, by affected structure or process
Description: An action potential that occurs in a ventricular cardiac muscle cell.
Identifier: GO:0086005
Parent terms: is a cardiac muscle cell action potential involved in contraction
Child terms with annotated genes: membrane repolarization during ventricular cardiac muscle cell action potential (1)
Aspect: biological process

Genes whose perturbation gives this phenotype (2):
- kcnh6a (potassium voltage-gated channel subfamily H member 6a): (increased duration) WT + MO1-kcnh6a ZDB-PUB-130124-3; (absent) WT + MO1-kcnh6a ZDB-PUB-130124-3
- pkd2 (polycystic kidney disease 2): (decreased process quality) pkd2<hi4166Tg/hi4166Tg> ZDB-PUB-130218-3
